Organism: Homo sapiens
Source: Enrichr library Virus-Host PPI P-HIPSTer 2020
Set type: human proteins that interact, or are predicted to interact, with a virus or viral protein
Resource: http://phipster.org/

Genes (43):
SPINT3, DDX3X, STAT3, SPINT1, MAGOH, STAT1, VCP, SUMO2, COL7A1, APP, TFPI, BRCA1, GRB2, WFDC8, WFIKKN2, FN1, ELAVL1, CSNK2A1, RPS2, UBD, CTNNB1, UBC, SF3A1, EP300, YWHAZ,
COL28A1, EPPIN, NPM1, TFPI2, SPINT2, EZR, APLP2, WFIKKN1, ARRB2, SMARCA5, AMBP, RAD23B, YWHAG, COL6A3, YWHAQ, HSPA5, BAG3, PAPLN

Gene set: Powassan virus non-structural protein NS3
